Transcription factor: ZNF316 (zinc finger protein 316)
Species: Homo sapiens
Database: ChEA3, ARCHS4 co-expression library
Content: the 300 genes whose expression follows the factor's most closely across public RNA-seq samples

Co-expressed genes (300):
HNRNPA1P37, HNRNPA1P10, PPP1R9B, TMEM259, CIC, FBRS, LENG8, INTS1, SNRNP70, ZNF865, PPP1R12C, SBF1, TNRC18, OGFR, ZMIZ2, FBRSL1, UPF1, SBNO2, GRK2, TAOK2, SCRIB, CSNK1G2, ANAPC2, SCAF1, MYO9B,
INPPL1, PCNX3, ATXN7L3, U2AF2, PPP6R1, PBX2, REXO1, NEURL4, CLCN7, EHBP1L1, GNB2, ERF, PRRC2A, FBXL19, MLLT6, PRR12, ARAP1, GIGYF1, ZBTB7B, CAPN15, KMT2B, PKN1, BAG6, DNM2, CLASRP,
PRKCSH, MAZ, ARFGAP1, ZNF598, RAPGEF1, ABHD17A, SF1, PKD1P1, CENPB, RAB35, AKT1, KDM5C, MINK1, TYK2, DCAF15, WDTC1, ARHGEF1, NBEAL2, ARHGEF2, MAP3K11, EML3, MAPK8IP3, ZSWIM8, GRINA, SRRM2,
KLF16, PITPNM1, NCOR2, MOGS, PNPLA6, MARK2, SEPTIN9, CPSF1, RXRA, REPIN1, BTBD2, CSK, ACIN1, PLXNB2, ZNF787, SAP18P3, MLLT1, NELFB, SUN2, PLEKHM2, SYMPK, STK11, SH3BP5L, ARHGDIA, MAP7D1,
TNK2, ZDHHC8, SART1, STRN4, CHD3, PIEZO1, DENND4B, WDR81, SMG5, ENGASE, PTPN23, TLE5, STAT6, SLX9P1, NADK, NACC1, DNAJC5, GNAI2, MAFK, SH3BP1, ZC3H7B, GAK, ZNF512B, ULK1, CLUH,
ATXN2L, FMNL1, RARA, HDAC10, PGAP6, KLF13, SKI, APH1A, ABCA7, UBTF, FAM193B, VASP, NUCB1, SLC4A2, TFE3, NDOR1, HNRNPUL1, PACS1, MED25, DVL1, ATN1, EFHD2, MTA1, CHMP4B, SGSM2,
USP19, GMIP, HDAC7, TCIRG1, ARHGEF18, MIB2, RPS6KA4, RAVER1, ACAP3, BCL9L, SUPT6H, TAF1C, GSK3A, KMT2D, LRCH4, PHRF1, HNRNPL, IRF2BP1, TEPSIN, ERN1, SDF4, SEC16A, INO80E, PLCG1, DGKZ,
PPP1R18, PRKACA, ARHGAP4, SREBF2, TNFRSF14, IRAK1, LMF2, XAB2, GRK6, PARP10, SLC2A4RG, SLC38A10, RNF44, ARHGEF11, PRRC2B, MAPKAPK2, TELO2, HIRA, TRAF7, TBC1D9B, CSNK1D, ELF4, RAI1, ISY1-RAB43, GNB1,
TGFB1, LRP10, SH3GLB2, PIP5K1C, NOP9, LSM14B, EEF2, CTDNEP1, RAB43, MED15, SF3A2, LASP1, MAN2B1, NOP53, HNRNPUL2-BSCL2, CHPF2, ANKRD52, MYH9, CPSF7, LAMP1, DUS1L, XPO6, TNPO2, MGAT4B, DGCR2,
ZYX, IMPDH1, MKNK2, SZRD1, POLRMT, TLN1, MAP2K2, INF2, KIFC2, CCDC88B, TRIM25, ATP13A1, LEMD2, FLII, FAM53B, GATAD2A, AP5Z1, DAZAP1, LDB1, MTA2, BLTP2, MXD4, PHC2, ARRB2, MBD6,
NFKB2, STK40, CCAR2, LFNG, RAB5C, PRPF19, ARHGAP45, SIPA1, CANT1, WIZ, GIT1, DHX34, ZDHHC18, ZNF646, SPI1, PLEC, DOT1L, SLC12A9, RAB1B, ZNF768, RNF40, TBC1D10B, IGF2R, PFKL, CHERP,
RNF187, TRIM28, KCNAB2, MEF2D, ZNF710, HCFC1, TMC6, NUMA1, ESRRA, MAP3K3, LZTS2, DGKQ, UBALD1, IQSEC1, GAA, SAP25, GANAB, TTYH3, PXN, TUBGCP6, CABIN1, KDM2A, CMTR1, MAN2C1, GLE1
